# zinc toxicity hypersensitive

Organism: Caenorhabditis elegans
Source: WormBase phenotype annotations

The toxic response to zinc occurs at a lower concentration or a shorter exposure compared to control animals. In C. elegans hypersensitive animals exhibit delayed development or lethality at concentrations of zinc (e.g. ZnSO4), which has little or no effect on control worms.

Genes whose perturbation gives this phenotype (7):
- pgp-2 (ABC-type xenobiotic transporter): (allele) WBPaper00040622
- glo-1 (Ras-related protein Rab): (allele) WBPaper00040622
- cdf-2 (Cation efflux protein cytoplasmic domain-containing protein): (allele) WBPaper00040622
- sur-7 (SUppressor of activated let-60 Ras): (allele) WBPaper00006388
- glo-3 (Gut granule LOss): (allele) WBPaper00040622
- cdf-1 (Cation diffusion facilitator family protein 1;Zinc transporter 1): (allele) WBPaper00005255; (allele) WBPaper00031911
- hizr-1 (High zinc activated nuclear receptor protein): (allele) WBPaper00050830

Identifier: WBPhenotype:0001749
Parent terms: is a zinc response variant; is a chemical hypersensitive
